Set: LRP4
Species: Homo sapiens
Database: Enrichr library BioPlex 2017
Set type: proteins that physically interact with the named protein or belong to its complex
Resource: http://bioplex.hms.harvard.edu/

Genes (20):
- BEND7 (BEN domain containing 7)
- FCGRT (Fc gamma receptor and transporter)
- GDF10 (growth differentiation factor 10)
- LRPAP1 (LDL receptor related protein associated protein 1)
- SOST (sclerostin)
- TYW3 (tRNA-yW synthesizing protein 3 homolog)
- ZBBX (zinc finger B-box domain containing)
- ZFP41 (ZFP41 zinc finger protein)
- ZNF214 (zinc finger protein 214)
- ZNF224 (zinc finger protein 224)
- ZNF331 (zinc finger protein 331)
- ZNF354C (zinc finger protein 354C)
- ZNF398 (zinc finger protein 398)
- ZNF408 (zinc finger protein 408)
- ZNF556 (zinc finger protein 556)
- ZNF563 (zinc finger protein 563)
- ZNF621 (zinc finger protein 621)
- ZNF669 (zinc finger protein 669)
- ZNF816 (zinc finger protein 816)
- ZSCAN26 (zinc finger and SCAN domain containing 26)
